Organism: Arabidopsis thaliana
Source: Gene Ontology annotations
Aspect: biological process
Evidence codes: IBA biological aspect of ancestor; IEA electronic annotation

Genes annotated directly (3):
- AT5G52950 (LIM domain protein): involved in, IBA
- NBS1 (nijmegen breakage syndrome 1): involved in, IEA; IBA
- MRE11 (DNA repair and meiosis protein (Mre11)): involved in, IBA

GO term: mitotic G2 DNA damage checkpoint signaling
A mitotic cell cycle checkpoint that detects and negatively regulates progression through the G2/M transition of the cell cycle in response to DNA damage.
Identifier: GO:0007095
Synonyms: G2/M transition DNA damage checkpoint; mitotic cell cycle G2/M transition DNA damage checkpoint; mitotic G2 DNA damage checkpoint; signal transduction involved in G2 DNA damage checkpoint; signal transduction involved in G2/M transition DNA damage checkpoint; signal transduction involved in mitotic G2 DNA damage checkpoint
Parent terms: is a mitotic DNA damage checkpoint signaling; is a mitotic G2/M transition checkpoint
